Organism: Homo sapiens
Source: miEAA, NPInter mature

microRNAs (35):
hsa-miR-523-3p, hsa-miR-4255, hsa-miR-216b-5p, hsa-miR-138-2-3p, hsa-miR-362-3p, hsa-miR-548f-3p, hsa-miR-105-3p, hsa-miR-592, hsa-miR-329-3p, hsa-miR-548a-3p, hsa-miR-125b-2-3p, hsa-miR-519b-3p, hsa-miR-518d-3p, hsa-miR-4300, hsa-miR-135a-5p, hsa-miR-519c-3p, hsa-miR-3148, hsa-miR-548e-3p, hsa-miR-519a-3p, hsa-miR-323a-3p, hsa-miR-3157-5p, hsa-miR-522-3p, hsa-miR-1255a, hsa-miR-93-3p, hsa-miR-520c-3p,
hsa-miR-518e-3p, hsa-miR-555, hsa-miR-1255b-5p, hsa-miR-581, hsa-miR-3192-5p, hsa-miR-518f-3p, hsa-miR-526a-5p, hsa-miR-1287-5p, hsa-miR-920, hsa-miR-449b-3p

microRNA set: DENND5B
